Organism: Mus musculus
Source: Mouse Genome Informatics, Mammalian Phenotype annotations of single-gene genotypes

Genes whose perturbation gives this phenotype (8):
- Gnrh1 (gonadotropin releasing hormone 1): Gnrh1<hpg>/Gnrh1<hpg> PMID:198666
- Insm1 (insulinoma-associated 1): Insm1<tm1Cbm>/Insm1<tm2.1Cbm> PMID:24227653; Insm1<tm1Cbm>/Insm1<tm1Cbm> PMID:24227653
- Lhx3 (LIM homeobox protein 3): Lhx3<tm1Lmgd>/Lhx3<tm1Lmgd> PMID:8638120; Lhx3<tm1.1Sjr>/Lhx3<tm1.1Sjr> PMID:21149718
- Pax6 (paired box 6): Pax6<m1Lsli>/Pax6<+> PMID:19034419
- Pcsk1 (proprotein convertase subtilisin/kexin type 1): Pcsk1<tm1Dfs>/Pcsk1<tm1Dfs> PMID:12145326; Pcsk1<em2Irli>/Pcsk1<em2Irli> PMID:35245347
- Phf6 (PHD finger protein 6): Phf6<tm1.2Avo>/Y PMID:32994169
- Pomc (pro-opiomelanocortin-alpha): Pomc<tm1Low>/Pomc<tm1Low> PMID:17095588
- Sox2 (SRY (sex determining region Y)-box 2): Sox2<tm1Rlb>/Sox2<+> PMID:16932809

Further genes annotated to more specific terms (10):
Avpr1b, Cpe, Ddx20, Lif, Nr3c1, Ntrk2, Pde8b, Ptger1, Ptger3, Tbx19

Phenotype: decreased adrenocorticotropin level
decreased concentration of adrenocorticotropic hormone
Identifier: MP:0005128
Synonyms: decreased level of ACTH; decreased level of adrenocorticotropic hormone; decreased level of adrenocorticotropin; decreased level of adrenotropic hormone; decreased level of adrenotropin; reduced adrenocorticotropin level
Parent terms: is a abnormal adrenocorticotropin level; is a decreased pituitary hormone level
Child terms with annotated genes: decreased circulating adrenocorticotropin level (11)
